microRNA set: mRNA binding
Species: Homo sapiens
Database: miEAA, miRPathDB GO Molecular function mature

microRNAs (67):
hsa-let-7a-5p, hsa-let-7b-5p, hsa-let-7c-3p, hsa-let-7e-5p, hsa-miR-101-3p, hsa-miR-107, hsa-miR-1180-3p, hsa-miR-125a-5p, hsa-miR-125b-5p, hsa-miR-1278, hsa-miR-1296-5p, hsa-miR-1301-3p, hsa-miR-149-5p, hsa-miR-15b-5p, hsa-miR-16-5p, hsa-miR-186-5p, hsa-miR-18a-5p, hsa-miR-191-5p, hsa-miR-218-5p, hsa-miR-221-3p, hsa-miR-26a-5p, hsa-miR-27a-3p, hsa-miR-27b-3p, hsa-miR-30a-3p, hsa-miR-30a-5p,
hsa-miR-30c-5p, hsa-miR-3141, hsa-miR-331-3p, hsa-miR-34a-5p, hsa-miR-3674, hsa-miR-423-3p, hsa-miR-4278, hsa-miR-4282, hsa-miR-4314, hsa-miR-4477a, hsa-miR-4641, hsa-miR-4723-5p, hsa-miR-4795-3p, hsa-miR-513a-5p, hsa-miR-518c-3p, hsa-miR-548a-3p, hsa-miR-548ar-3p, hsa-miR-548at-5p, hsa-miR-548az-3p, hsa-miR-548c-3p, hsa-miR-548e-3p, hsa-miR-548f-3p, hsa-miR-6071, hsa-miR-615-3p, hsa-miR-652-3p,
hsa-miR-655-5p, hsa-miR-658, hsa-miR-6731-5p, hsa-miR-6732-5p, hsa-miR-6777-5p, hsa-miR-6805-5p, hsa-miR-6870-5p, hsa-miR-6889-5p, hsa-miR-7111-5p, hsa-miR-7112-5p, hsa-miR-744-5p, hsa-miR-7846-3p, hsa-miR-8085, hsa-miR-875-3p, hsa-miR-877-3p, hsa-miR-93-3p, hsa-miR-99b-5p
